Gene class: Elevated expression in skin (tissue (protein))
Species: Homo sapiens
Database: Human Protein Atlas

Genes (335):
- DPT: (tissue enhanced, 3652997666.5 Intensity)
- COXFA4L2: (tissue enriched, 26987.1 Intensity)
- TERF2IP: (tissue enhanced, 42710078.1 Intensity)
- ENPP3: (group enriched, 6923658.1 Intensity)
- PRSS8: (tissue enhanced, 12956233.4 Intensity)
- KRT73: (group enriched, 215017.8 Intensity)
- COL6A3: (tissue enhanced, 13807487261.7 Intensity)
- PI16: (tissue enriched, 64077831.9 Intensity)
- EFCAB5: (group enriched, 69444.8 Intensity)
- MXRA5: (group enriched, 214446.3 Intensity)
- SERPINF1: (group enriched, 529868352.6 Intensity)
- OR10X1: (tissue enriched, 430681.1 Intensity)
- PTPN12: (group enriched, 24121592.6 Intensity)
- BPIFA3 (BPI fold containing family A member 3): (tissue enriched, 18734422.9 Intensity)
- CEP295NL: (group enriched, 121224.2 Intensity)
- PLB1: (group enriched, 5205554.6 Intensity)
- P4HA2: (group enriched, 8781674.1 Intensity)
- SLC45A2: (tissue enriched, 42473.4 Intensity)
- FSIP2: (tissue enhanced, 7101521.8 Intensity)
- ADAMTSL1: (group enriched, 4058611.4 Intensity)
- GRM5: (group enriched, 9672965.1 Intensity)
- RDH5: (group enriched, 345756.4 Intensity)
- DMKN: (tissue enhanced, 300644469.2 Intensity)
- IGHV2-70D: (group enriched, 10121534.6 Intensity)
- KGD4: (tissue enhanced, 167333966.3 Intensity)
- CHAD: (tissue enhanced, 23563788.4 Intensity)
- DNASE1L2 (deoxyribonuclease 1 like 2): (tissue enhanced, 5638036.8 Intensity)
- NMRK1: (tissue enriched, 6888743.5 Intensity)
- SLC27A3: (tissue enhanced, 49305750.9 Intensity)
- LPA (lipoprotein(a)): (group enriched, 2777413.9 Intensity)
- RABEP2: (tissue enriched, 53728893.5 Intensity)
- TCAF2 (TRPM8 channel associated factor 2): (group enriched, 1945822.6 Intensity)
- S100A16: (tissue enhanced, 1729155427.6 Intensity)
- COLEC12: (tissue enhanced, 88231208.4 Intensity)
- COL1A2: (tissue enhanced, 61439212469.8 Intensity)
- KRT33B: (group enriched, 28719083.4 Intensity)
- COLEC11 (collectin subfamily member 11): (group enriched, 1741875.5 Intensity)
- POSTN: (tissue enhanced, 8526685246.7 Intensity)
- NELFE (negative elongation factor complex member E): (tissue enriched, 15029830.1 Intensity)
- LIPE: (tissue enhanced, 40477865.9 Intensity)
- SRPX2: (group enriched, 1194569.4 Intensity)
- IVL: (tissue enriched, 217565189.5 Intensity)
- IGKJ1: (tissue enhanced, 9256750.6 Intensity)
- ING2: (group enriched, 344729854.6 Intensity)
- CTHRC1: (group enriched, 25356812.0 Intensity)
- FAM180B: (tissue enriched, 9982540.5 Intensity)
- ABI3BP: (tissue enhanced, 320712179.4 Intensity)
- PRSS27: (tissue enhanced, 24397.3 Intensity)
- CCDC97: (tissue enriched, 2851863.2 Intensity)
- CFHR4 (complement factor H related 4): (group enriched, 407113.9 Intensity)
- CXCL14 (C-X-C motif chemokine ligand 14): (tissue enriched, 22012894.2 Intensity)
- DCN: (tissue enriched, 6524677189.6 Intensity)
- BCL10: (tissue enhanced, 1539998.2 Intensity)
- PCDHGA11: (group enriched, 1334881.8 Intensity)
- AFTPH: (tissue enhanced, 27063785.6 Intensity)
- ALOX15B: (group enriched, 3318974.2 Intensity)
- ATG16L1: (tissue enriched, 160149753.0 Intensity)
- SOD3: (tissue enhanced, 1624157255.6 Intensity)
- ADAM15: (tissue enhanced, 1133935.9 Intensity)
- IGHV3-72: (tissue enhanced, 10808013.2 Intensity)
- ITIH3: (tissue enriched, 77932931.0 Intensity)
- CIAO2B: (tissue enhanced, 4236360.2 Intensity)
- DTX4: (tissue enriched, 2740261.6 Intensity)
- COL5A2: (tissue enhanced, 49211318.2 Intensity)
- PCOLCE (procollagen C-endopeptidase enhancer): (group enriched, 58240171.6 Intensity)
- GRHL2: (tissue enriched, 3544885.4 Intensity)
- RPL28: (tissue enhanced, 338304503.2 Intensity)
- STC2: (tissue enriched, 2790173.1 Intensity)
- CFAP20: (tissue enriched, 10838617.3 Intensity)
- KRT15: (tissue enriched, 56793257.1 Intensity)
- ADGRA2: (tissue enhanced, 3860413.1 Intensity)
- APOBR (apolipoprotein B receptor): (group enriched, 47213295.3 Intensity)
- VPS33A: (tissue enhanced, 9192787.9 Intensity)
- FCRL6: (tissue enriched, 7102995.6 Intensity)
- SCARA3 (scavenger receptor class A member 3): (tissue enhanced, 1678280.0 Intensity)
- NUP188: (tissue enhanced, 1735976.4 Intensity)
- FAR2: (tissue enriched, 34065.8 Intensity)
- COL9A2: (tissue enriched, 68964.7 Intensity)
- RNASE7: (group enriched, 25085693.0 Intensity)
- QPCT: (group enriched, 8264932.7 Intensity)
- DIAPH2: (tissue enhanced, 21047619.6 Intensity)
- CPXM1: (group enriched, 2983419.3 Intensity)
- RNF148: (tissue enriched, 31991.3 Intensity)
- PPIC: (tissue enhanced, 2882265.9 Intensity)
- AKAP19 (A-kinase anchoring protein 19): (tissue enhanced, 17819397.4 Intensity)
- COL3A1 (collagen type III alpha 1 chain): (tissue enriched, 18303180900.8 Intensity)
- CACNA1F: (tissue enriched, 59582.7 Intensity)
- LYVE1: (tissue enhanced, 17217084.0 Intensity)
- ATE1: (tissue enriched, 13526024.3 Intensity)
- ITIH1: (tissue enhanced, 997023489.5 Intensity)
- GPRC5C: (group enriched, 330655.1 Intensity)
- CNPY4 (canopy FGF signaling regulator 4): (group enriched, 6429369.9 Intensity)
- S100A14: (group enriched, 43641755.5 Intensity)
- IL18: (tissue enhanced, 29074064.8 Intensity)
- HAPLN3: (group enriched, 71411449.8 Intensity)
- IL38: (tissue enriched, 505638.6 Intensity)
- SUFU (SUFU negative regulator of hedgehog signaling): (group enriched, 919593.6 Intensity)
- ABCA4: (tissue enriched, 12049249.5 Intensity)
- ACP7 (acid phosphatase 7, tartrate resistant (putative)): (tissue enhanced, 517301.0 Intensity)
- MTA3: (tissue enhanced, 1964676.9 Intensity)
- TMPRSS11F: (tissue enriched, 410793.4 Intensity)
- STARD5: (group enriched, 2347008.3 Intensity)
- ACTRT1: (tissue enriched, 27466.0 Intensity)
- FADS2: (group enriched, 2728226.5 Intensity)
- NAB1: (tissue enriched, 805549.6 Intensity)
- DUSP22 (dual specificity phosphatase 22): (tissue enhanced, 234485.8 Intensity)
- COL5A1 (collagen type V alpha 1 chain): (tissue enhanced, 190170479.0 Intensity)
- DROSHA (drosha ribonuclease III): (group enriched, 679848.2 Intensity)
- WNT4: (tissue enriched, 502594.5 Intensity)
- PPP2R1B: (group enriched, 24285250.4 Intensity)
- COL1A1: (group enriched, 58314872273.5 Intensity)
- PYDC1: (tissue enriched, 56330.6 Intensity)
- KEL: (tissue enhanced, 1468707.4 Intensity)
- CD248: (tissue enhanced, 27149388.5 Intensity)
- PRRT3: (group enriched, 20622922.4 Intensity)
- PTGES: (tissue enhanced, 20760657.0 Intensity)
- SEMA3C: (group enriched, 1204358.7 Intensity)
- ADAMTSL4: (group enriched, 3647872.9 Intensity)
- SNW1: (tissue enhanced, 25450740.4 Intensity)
- CD207: (group enriched, 216275.2 Intensity)
- FKBP14: (group enriched, 619114.1 Intensity)
- TRARG1 (trafficking regulator of GLUT4 (SLC2A4) 1 (gene/pseudogene)): (tissue enriched, 493034.6 Intensity)
- IGHV3-13: (tissue enriched, 1274147.1 Intensity)
- RRM2B: (tissue enriched, 16839343.8 Intensity)
- SNED1: (tissue enhanced, 782545.5 Intensity)
- SDR9C7: (group enriched, 2739826.7 Intensity)
- PLK1: (tissue enriched, 207747.3 Intensity)
- SRPX: (group enriched, 11856835.3 Intensity)
- DHX8: (tissue enriched, 10335810.2 Intensity)
- METRNL: (group enriched, 4510284.8 Intensity)
- ZNF706: (tissue enhanced, 2335871.9 Intensity)
- MOXD1: (tissue enhanced, 8559322.2 Intensity)
- SEMA3F: (group enriched, 22481.4 Intensity)
- IFITM3: (tissue enhanced, 11160441.2 Intensity)
- NUDT12: (group enriched, 37410157.3 Intensity)
- PLD1: (tissue enhanced, 38930589.0 Intensity)
- AUP1: (tissue enriched, 35885731.1 Intensity)
- AWAT2 (acyl-CoA wax alcohol acyltransferase 2): (tissue enriched, 1267318.7 Intensity)
- GBF1: (tissue enhanced, 24942521.8 Intensity)
- GORASP1: (tissue enhanced, 2207700.6 Intensity)
- CALML3: (tissue enriched, 3144391374.1 Intensity)
- LVRN: (group enriched, 35697.1 Intensity)
- CTNNBIP1: (tissue enhanced, 18007230.1 Intensity)
- PARD3B: (tissue enhanced, 8523512.2 Intensity)
- CD109: (tissue enhanced, 27040700.9 Intensity)
- COL6A2: (tissue enhanced, 4190545550.2 Intensity)
- APCS: (group enriched, 1709559259.9 Intensity)
- IGHV5-51: (tissue enhanced, 10705991.1 Intensity)
- CARD18: (tissue enriched, 14553618.6 Intensity)
- COL7A1: (group enriched, 5720977.8 Intensity)
- NR1H3: (group enriched, 393175.9 Intensity)
- PRSS16: (tissue enriched, 22861.3 Intensity)
- UBE2L6: (tissue enhanced, 49791885.5 Intensity)
- RPGRIP1L: (tissue enriched, 12518336.4 Intensity)
- CASP14 (caspase 14): (tissue enhanced, 1867282549.4 Intensity)
- CALB2: (group enriched, 57419252.4 Intensity)
- ABCD3: (tissue enriched, 186688193.5 Intensity)
- KRT75: (tissue enhanced, 3419175.3 Intensity)
- MRPS22 (mitochondrial ribosomal protein S22): (tissue enhanced, 143714036.7 Intensity)
- PLIN1: (group enriched, 214017086.1 Intensity)
- VEGFB: (group enriched, 288639.0 Intensity)
- TGM7: (group enriched, 67454268.4 Intensity)
- S100B: (group enriched, 98646060.3 Intensity)
- NOP16: (tissue enhanced, 5693516.4 Intensity)
- TMEM192: (group enriched, 96133554.6 Intensity)
- KRTDAP: (tissue enriched, 27087094.1 Intensity)
- SERPINA10: (tissue enhanced, 2861420.7 Intensity)
- PKP1: (tissue enhanced, 85084273.2 Intensity)
- TFAP4 (transcription factor AP-4): (tissue enriched, 228176.6 Intensity)
- KIAA1143: (tissue enhanced, 4675440.6 Intensity)
- IGHV1-2: (group enriched, 1182616.3 Intensity)
- EFNA1: (tissue enhanced, 43490256.4 Intensity)
- IGHV1-46: (tissue enhanced, 984008.9 Intensity)
- LGALS7: (tissue enriched, 5532688109.8 Intensity)
- PPP1R14B (protein phosphatase 1 regulatory inhibitor subunit 14B): (tissue enhanced, 17709479.7 Intensity)
- BCL2L12 (BCL2 like 12): (group enriched, 378440.8 Intensity)
- ACAD9: (tissue enriched, 235802717.5 Intensity)
- RABEP1: (tissue enhanced, 64642539.8 Intensity)
- IDH1: (group enriched, 192524949.0 Intensity)
- INPP1: (tissue enhanced, 61879971.5 Intensity)
- CLEC3B: (group enriched, 225742455.2 Intensity)
- LUM: (tissue enhanced, 14362380268.8 Intensity)
- KRT14: (tissue enhanced, 1237418705.0 Intensity)
- TAB1: (tissue enriched, 93522929.4 Intensity)
- NPR2: (group enriched, 23643.9 Intensity)
- DSG3: (group enriched, 33886849.1 Intensity)
- CAMSAP2: (tissue enhanced, 17117971.7 Intensity)
- ANXA8L1 (annexin A8 like 1): (group enriched, 1891442.3 Intensity)
- CD209: (group enriched, 24897105.2 Intensity)
- ZNF454: (tissue enriched, 36912.3 Intensity)
- ASPRV1: (tissue enriched, 68506329.4 Intensity)
- LRRC15 (leucine rich repeat containing 15): (tissue enriched, 2272492.7 Intensity)
- GPX7: (tissue enriched, 25154693.1 Intensity)
- NOD1: (group enriched, 1977100.1 Intensity)
- MATCAP2: (tissue enriched, 161562.3 Intensity)
- NTAN1: (group enriched, 1457759.6 Intensity)
- CCDC80: (group enriched, 820004.6 Intensity)
- FBLN7: (tissue enhanced, 7987643.7 Intensity)
- CFD: (group enriched, 146406084.6 Intensity)
- BAD: (tissue enhanced, 13422576.2 Intensity)
- UCK2: (tissue enhanced, 2603499.4 Intensity)
- LRRC17: (group enriched, 8065714.2 Intensity)
- KREMEN2: (tissue enhanced, 16513411.6 Intensity)
- DHFR: (group enriched, 4888245.9 Intensity)
- LORICRIN: (tissue enhanced, 9150692.3 Intensity)
- ANXA8 (annexin A8): (group enriched, 36352950.0 Intensity)
- SVEP1: (tissue enhanced, 356194.9 Intensity)
- CLCA2: (tissue enriched, 3353472.2 Intensity)
- TTC32 (tetratricopeptide repeat domain 32): (tissue enhanced, 22308.6 Intensity)
- AKT2: (group enriched, 11770041.3 Intensity)
- PTMS: (group enriched, 72010585.1 Intensity)
- TNXB (tenascin XB): (tissue enhanced, 1822456727.8 Intensity)
- IGLV8-61: (tissue enhanced, 26579261.1 Intensity)
- LUC7L2: (tissue enriched, 128494477.1 Intensity)
- DSC3: (group enriched, 302834153.5 Intensity)
- FLG (filaggrin): (tissue enriched, 4240568576.8 Intensity)
- PDGFRL: (tissue enriched, 2468260.5 Intensity)
- LIPN: (group enriched, 1298846.3 Intensity)
- NEXMIF: (tissue enriched, 59740.3 Intensity)
- DPP9: (tissue enhanced, 88473841.2 Intensity)
- LY6G6C: (tissue enriched, 8837164.2 Intensity)
- COL6A1: (tissue enhanced, 4366368002.5 Intensity)
- PLSCR4: (tissue enhanced, 14219374.1 Intensity)
- CD55: (tissue enhanced, 44003355.9 Intensity)
- EIF2B1: (tissue enhanced, 10804886.9 Intensity)
- LOX: (tissue enriched, 109547929.6 Intensity)
- PTPN14: (tissue enriched, 27002.5 Intensity)
- COL2A1: (tissue enriched, 22822072.9 Intensity)
- TNFSF13: (group enriched, 90672995.9 Intensity)
- RPP25: (group enriched, 1235167.8 Intensity)
- MDC1: (group enriched, 5068814.8 Intensity)
- ADAMTS10: (group enriched, 31417.7 Intensity)
- SACK1H: (tissue enhanced, 351305.7 Intensity)
- SUPT20H: (tissue enriched, 1240492.4 Intensity)
- FIBP: (tissue enhanced, 59000478.5 Intensity)
- ACOD1: (tissue enhanced, 177416.7 Intensity)
- OBSL1 (obscurin like cytoskeletal adaptor 1): (group enriched, 7661960.2 Intensity)
- SFN: (tissue enriched, 1753647250.0 Intensity)
- DAPL1: (tissue enriched, 282763.3 Intensity)
- RUNDC3A: (tissue enhanced, 3087583.8 Intensity)
- PRX: (tissue enhanced, 48980071.9 Intensity)
- GP6: (group enriched, 16635229.2 Intensity)
- CXCL12: (group enriched, 2240433.2 Intensity)
- PTX3: (tissue enhanced, 10811832.1 Intensity)
- C6orf132: (group enriched, 9572.4 Intensity)
- NECTIN4: (group enriched, 1756359.9 Intensity)
- MATN4: (tissue enriched, 131340176.6 Intensity)
- C1orf35: (group enriched, 2847099.4 Intensity)
- PLOD3: (group enriched, 23846167.3 Intensity)
- C8G: (tissue enhanced, 24716142.7 Intensity)
- GIPC1: (tissue enriched, 87368611.2 Intensity)
- FBLN2: (group enriched, 197633343.4 Intensity)
- KY: (tissue enriched, 746805.5 Intensity)
- VASN: (tissue enriched, 15481313.6 Intensity)
- SLC20A2 (solute carrier family 20 member 2): (group enriched, 22548297.3 Intensity)
- LONP2: (tissue enriched, 8399966.1 Intensity)
- ZDBF2: (tissue enriched, 35438.7 Intensity)
- IL1RN: (tissue enhanced, 95137238.3 Intensity)
- MAN1A1: (tissue enhanced, 137975771.6 Intensity)
- PCDH18: (tissue enriched, 1717664.5 Intensity)
- RBM3: (tissue enhanced, 155590666.0 Intensity)
- ATAD3A (ATPase family AAA domain containing 3A): (tissue enhanced, 205343603.5 Intensity)
- BCCIP: (tissue enhanced, 9817497.4 Intensity)
- SERPINB5: (tissue enriched, 446205330.7 Intensity)
- AAMP: (tissue enriched, 7889332.1 Intensity)
- CEACAM5: (group enriched, 22804857.5 Intensity)
- CALML5: (tissue enhanced, 5269742743.0 Intensity)
- SNX7: (group enriched, 3352352.3 Intensity)
- COL17A1: (tissue enriched, 4059407.5 Intensity)
- PSAPL1: (tissue enhanced, 21880672.7 Intensity)
- HELB: (tissue enhanced, 3463237.4 Intensity)
- FAP (fibroblast activation protein alpha): (group enriched, 538235.3 Intensity)
- FKBP9: (tissue enriched, 99410755.1 Intensity)
- FCHO2: (tissue enriched, 14302402.8 Intensity)
- CPZ: (tissue enriched, 1010887.8 Intensity)
- S100A2: (tissue enhanced, 15656005.5 Intensity)
- FABP4: (group enriched, 215886244.0 Intensity)
- BNIPL: (tissue enriched, 511863.1 Intensity)
- PCSK1N: (group enriched, 53832991.5 Intensity)
- TGFBI: (tissue enhanced, 454823843.3 Intensity)
- CLCA4: (group enriched, 3034020.3 Intensity)
- DNAJB14: (tissue enriched, 4850548.0 Intensity)
- CNOT2: (tissue enhanced, 77109186.6 Intensity)
- MRPS25: (tissue enhanced, 13770357.0 Intensity)
- MRC2: (tissue enhanced, 45231081.1 Intensity)
- GTSE1: (group enriched, 70796.3 Intensity)
- ASPN: (tissue enhanced, 271487655.7 Intensity)
- TDRD6: (tissue enriched, 1307703.9 Intensity)
- PPIAL4A: (tissue enriched, 66546419.5 Intensity)
- CRABP2: (tissue enhanced, 88023139.0 Intensity)
- SERPINA3: (tissue enhanced, 754426147.0 Intensity)
- CCDC12: (tissue enhanced, 6035757.7 Intensity)
- MMP2: (tissue enhanced, 15332354.8 Intensity)
- ALDH3A1: (tissue enhanced, 17185634.9 Intensity)
- INTS13: (group enriched, 17860266.2 Intensity)
- IL1A: (group enriched, 159366.7 Intensity)
- SBSN: (tissue enhanced, 1225777610.8 Intensity)
- PLPP3: (group enriched, 1361679.3 Intensity)
- ISLR: (group enriched, 23910083.7 Intensity)
- ST14: (group enriched, 6380218.8 Intensity)
- AHDC1: (tissue enhanced, 4298835.2 Intensity)
- ABCC2: (tissue enhanced, 5814179.5 Intensity)
- FKBP10: (tissue enhanced, 43478461.7 Intensity)
- SMYD5: (tissue enhanced, 5360533.5 Intensity)
- IL36B: (tissue enhanced, 1522742.4 Intensity)
- DUSP14: (tissue enriched, 3052887.4 Intensity)
- IGF2BP3: (tissue enriched, 9295.2 Intensity)
- PRELP: (group enriched, 3022303160.1 Intensity)
- DBR1 (debranching RNA lariats 1): (tissue enhanced, 8568070.3 Intensity)
- COL24A1: (tissue enriched, 14692310.1 Intensity)
- CSAD: (tissue enhanced, 412971.0 Intensity)
- SLC29A1: (group enriched, 2703601.7 Intensity)
- FOXC2: (tissue enriched, 5322795.4 Intensity)
- LGALS7B: (tissue enriched, 5532688109.8 Intensity)
- PODN: (group enriched, 34967255.4 Intensity)
- CST6: (group enriched, 273319592.0 Intensity)
- OTC: (group enriched, 52173714.1 Intensity)
- VIT: (tissue enriched, 1747043.0 Intensity)
- IGKV6-21 (immunoglobulin kappa variable 6-21 (non-functional)): (tissue enriched, 18903969.6 Intensity)
- MYO3B: (tissue enhanced, 1863454.0 Intensity)
- SAP30BP (SAP30 binding protein): (tissue enhanced, 4963292.5 Intensity)
- SDC1: (group enriched, 28244122.9 Intensity)
- TRPM2: (tissue enriched, 61320.8 Intensity)
- PCP4: (group enriched, 41451293.0 Intensity)
- CD1A: (tissue enriched, 854486.3 Intensity)
- BCR: (tissue enhanced, 16326214.5 Intensity)
- CTSK: (group enriched, 460917.3 Intensity)
- SLTM (SAFB like transcription modulator): (tissue enhanced, 23792920.0 Intensity)
- RECK: (group enriched, 7453448.0 Intensity)
- C1QTNF7: (tissue enhanced, 1783166.6 Intensity)
- CAPNS2: (group enriched, 9478370.6 Intensity)
- PHLDA3: (group enriched, 4297313.5 Intensity)
- KLK6: (group enriched, 2410092.6 Intensity)
- CLIP1: (tissue enhanced, 83895062.6 Intensity)
- UMAD1: (group enriched, 2505458.2 Intensity)
